GO term: Golgi trans cisterna
Species: Homo sapiens
Database: Gene Ontology annotations
Description: The Golgi cisterna farthest from the endoplasmic reticulum; the final processing compartment through which proteins pass before exiting the Golgi apparatus; the compartment in which N-linked protein glycosylation is completed.
Identifier: GO:0000138
Parent terms: is a Golgi cisterna
Child terms with annotated genes: Golgi trans cisterna membrane (2)
Aspect: cellular component
Evidence codes: IBA biological aspect of ancestor; IDA direct assay; ISS sequence or structural similarity

Genes annotated directly (8):
- B4GALT1 (beta-1,4-galactosyltransferase 1): located in, IDA PMID:6121819
- GCC1 (GRIP and coiled-coil domain containing 1): located in, ISS
- HID1 (HID1 domain containing): is active in, IBA | located in, IDA PMID:21337012
- SGMS1 (sphingomyelin synthase 1): located in, IDA PMID:14685263
- TMEM59 (transmembrane protein 59): located in, IDA PMID:20427278
- YIPF1 (Yip1 domain family member 1): located in, IDA PMID:28286305
- YIPF2 (Yip1 domain family member 2): located in, IDA PMID:28286305
- YIPF6 (Yip1 domain family member 6): located in, IDA PMID:28286305

Further genes annotated to more specific terms (1):
ST3GAL1
